regulation of abscisic acid-activated signaling pathway
Xenopus tropicalis, Gene Ontology annotations

Any process that modulates the frequency, rate or extent of abscisic acid (ABA) signaling.

Identifier: GO:0009787
Synonyms: regulation of abscisic acid mediated signalling
Parent terms: is a regulation of signal transduction; is a regulation of cellular response to alcohol
Regulates: regulates abscisic acid-activated signaling pathway
Aspect: biological process
Evidence codes: IBA biological aspect of ancestor

Genes annotated directly (1):
- lancl2 (LanC like glutathione S-transferase 2): involved in, IBA
